GO term: membraneless organelle
Species: Homo sapiens
Database: Gene Ontology annotations
Description: Organized structure of distinctive morphology and function, not bounded by a lipid bilayer membrane. Includes ribosomes, the cytoskeleton and chromosomes.
Identifier: GO:0043228
Synonyms: membrane-less organelle; non-membrane-bounded organelle; non-membrane-enclosed organelle
Parent terms: is a organelle
Child terms with annotated genes: intracellular membraneless organelle (5863); extracellular membraneless organelle (2)
Aspect: cellular component
Further genes annotated only to more specific terms: 5864
Evidence codes: IDA direct assay

Genes annotated directly (1):
- NLRP6 (NLR family pyrin domain containing 6): is active in, IDA PMID:34678144
